Organism: Homo sapiens
Source: DisGeNET, curated associations
Class: Finding

Associated genes (5):
- ABAT (4-aminobutyrate aminotransferase): score 0.30; CTD; 1 papers
- CHRNB2 (cholinergic receptor nicotinic beta 2 subunit): score 0.30; CTD; 1 papers
- PMP22 (peripheral myelin protein 22): score 0.30; CTD; 1 papers
- ATXN7 (ataxin 7): score 0.30; CTD; 1 papers
- TTPA (alpha tocopherol transfer protein): score 0.30; CTD; 1 papers

Disease: Reflex, Ankle, Abnormal
UMLS: C0751472
